Organism: Homo sapiens
Source: Harmonizome dataset GO Biological Process Annotations 2025
Set type: biological process
Association: gene-biological process associations from curated gene annotations
Measurement: association by literature curation

Genes (17):
- HMGA2 (high mobility group AT-hook 2)
- YAP1 (Yes1 associated transcriptional regulator)
- EIF2AK2 (eukaryotic translation initiation factor 2 alpha kinase 2)
- TERT (telomerase reverse transcriptase)
- ZFP36L1 (ZFP36 like 1 zinc finger CCCH-type)
- PTPRC (protein tyrosine phosphatase receptor type C)
- AGO3 (argonaute RISC catalytic component 3)
- GJA1 (gap junction protein alpha 1)
- HMGB2 (high mobility group box 2)
- SOX11 (SRY-box transcription factor 11)
- FBLN1 (fibulin 1)
- KDF1 (keratinocyte differentiation factor 1)
- KDM1A (lysine demethylase 1A)
- NANOG (Nanog homeobox)
- EPCAM (epithelial cell adhesion molecule)
- ACE (angiotensin I converting enzyme)
- HNRNPU (heterogeneous nuclear ribonucleoprotein U)

Gene list: regulation of stem cell proliferation
Any process that modulates the frequency, rate or extent of stem cell proliferation. A stem cell is a cell that retains the ability to divide and proliferate throughout life to provide progenitor cells that can differentiate into specialized cells. (Gene Ontology, GO_0072091)
Link: http://amigo.geneontology.org/amigo/term/GO:0072091
